GOBP_POSITIVE_REGULATION_OF_MYELOID_LEUKOCYTE_CYTOKINE_PRODUCTION_INVOLVED_IN_IMMUNE_RESPONSE
Mus musculus, MSigDB 2026.2.Mm, GO biological process

positive regulation of myeloid leukocyte cytokine production involved in immune response

Exact source: GO:0061081

Members (21):
- Fcer1g (Fc receptor, IgE, high affinity I, gamma polypeptide)
- Plcg2 (phospholipase C, gamma 2)
- Ddx21 (DExD box helicase 21)
- Nr4a3 (nuclear receptor subfamily 4, group A, member 3)
- Sema7a (sema domain, immunoglobulin domain (Ig), and GPI membrane anchor, (semaphorin) 7A)
- Mavs (mitochondrial antiviral signaling protein)
- Spon2 (spondin 2, extracellular matrix protein)
- Ddx1 (DEAD box helicase 1)
- Dhx36 (DEAH-box helicase 36)
- Rtn4 (reticulon 4)
- Kit (Kit proto-oncogene receptor tyrosine kinase)
- Rigi (RNA sensor RIG-I)
- Tlr2 (toll-like receptor 2)
- Mif (macrophage migration inhibitory factor (glycosylation-inhibiting factor))
- Sirt1 (sirtuin 1)
- Tlr4 (toll-like receptor 4)
- Ticam1 (TIR domain containing adaptor molecule 1)
- Cd36 (CD36 molecule)
- Laptm5 (lysosomal-associated protein transmembrane 5)
- Wnt5a (WNT family member 5A)
- Cd74 (CD74 antigen (invariant polypeptide of major histocompatibility complex, class II antigen-associated))
